aplasia of lacrimal and salivary glands
Homo sapiens, Rat Genome Database disease ontology annotations

A syndrome characterized by irritable eyes, epiphora, xerostomia, variable aplasia or hypoplasia of the lacrimal, parotid, submandibular, and sublingual glands, and absence of the lacrimal puncta that has material basis in heterozygous mutation in the FGF10 gene on chromosome 5p12.

Identifier: DOID:0111549
Synonyms: ALSG; congenital absence of lacrimal puncta and salivary glands
Parent terms: is a autosomal dominant disease; is a salivary gland disease; is a lacrimal apparatus disease; is a syndrome
Evidence codes: EXP inferred from experiment; IAGP association of genotype and phenotype

Genes annotated directly (1):
- FGF10 (fibroblast growth factor 10): EXP from CTD; IAGP from ClinVar; IAGP from OMIM; 2 more
